sterol transport
Homo sapiens, Harmonizome dataset GO Biological Process Annotations 2025

The directed movement of sterols into, out of or within a cell, or between cells, by means of some agent such as a transporter or pore. Sterols are steroids with one or more hydroxyl groups and a hydrocarbon side-chain in the molecule. (Gene Ontology, GO_0015918)

Link: http://amigo.geneontology.org/amigo/term/GO:0015918
Set type: biological process
Association: gene-biological process associations from curated gene annotations
Measurement: association by literature curation

Genes (27):
ABCA8, ABCG5, ABCG8, APOA1, APOA2, APOB, ARV1, CAV1, CD36, CETP, GRAMD1A, GRAMD1B, GRAMD1C, LCAT, LDLR, LDLRAP1, MSR1, NPC1, NPC1L1, NPC2, OSBP, OSBPL2, OSBPL5, STARD3, STARD3NL,
VAPA, VAPB
